Blastocyst
Homo sapiens, Enrichr library Jensen TISSUES

Set type: genes or proteins expressed in a tissue or cell type
Resource: http://tissues.jensenlab.org/

Genes (129):
ACTB ALB AP1S2 AQP3 AREG ASCL2 ATP1A1 ATP1A4 BCL2L1 BMP15 BMP4 BYSL CASP3 CBARP CDH1 CDX2 CRIPTO CTNNB1 DNMT1 DNMT3A DNMT3B DNMT3L DPPA3 DPPA5 ECM2
EGF ELF5 ENTREP2 EOMES ESRRB FGF2 FGF4 FGF5 FGF8 FGFR2 FOXA2 FOXD3 FOXH1 FST FUT4 GAPDH GATA4 GATA6 GDF9 GJA1 GJB3 H2AZ1 H4C1 H4C11 H4C12
H4C13 H4C14 H4C15 H4C16 H4C2 H4C3 H4C4 H4C5 H4C6 H4C8 H4C9 HBEGF HDAC1 HOXA10 HSPA1A HSPA4 IGF1 IGF1R IGF2 IGF2R INS INTS1 KLF4 LAMA1 LEFTY1
LEFTY2 LIF LIFR MEST MYC MYL12A MYL12B NANOG NAT9 NLRP5 NPM2 OTX2 PGF PGK1 PLCZ1 POU5F1 PRDM1 PRDM14 PTPN4 RAG2 RCBTB1 RLIM SALL4 SETDB1 SLC2A1
SLC2A12 SLC2A14 SLC2A3 SLC2A5 SLC2A8 SMAD2 SOD2 SOX17 SOX2 SRY STAT3 TCF4 TEAD2 TEAD4 TET1 TFAP2C TFCP2L1 TGFB1 TRO TROAP WNT3 WNT3A XIST XK ZAR1
ZFY ZP2 ZP3 ZSCAN4
